# neurotransmitter loading into synaptic vesicle

Organism: Mus musculus
Source: Gene Ontology annotations
Aspect: biological process
Evidence codes: EXP inferred from experiment; IBA biological aspect of ancestor; IDA direct assay; IEA electronic annotation; IEP expression pattern; IMP mutant phenotype; ISO sequence orthology

The active transport of neurotransmitters into a synaptic vesicle. This import is fuelled by an electrochemical gradient across the vesicle membrane, established by the action of proton pumps.

Genes annotated directly (7):
- Slc18a2 (solute carrier family 18 (vesicular monoamine), member 2): involved in, IDA (occurs in dopaminergic synapse; occurs in striatum) PMID:9427251; IMP (occurs in dopaminergic synapse; occurs in striatum) PMID:9427251
- Slc32a1 (solute carrier family 32 (GABA vesicular transporter), member 1): involved in, IBA; ISO; IEA
- Slc17a7 (solute carrier family 17 (sodium-dependent inorganic phosphate cotransporter), member 7): involved in, IDA (occurs in brain) PMID:15118123; IMP (occurs in brain) PMID:15118123; IBA
- Slc17a5 (solute carrier family 17 (anion/sugar transporter), member 5): involved in, EXP (occurs in glutamatergic synapse; occurs in hippocampal formation) PMID:18695252; IDA (occurs in glutamatergic synapse; occurs in hippocampal formation) PMID:18695252; IEP (occurs in glutamatergic synapse; occurs in hippocampal formation) PMID:18695252; IMP (occurs in glutamatergic synapse; occurs in hippocampal formation) PMID:18695252
- Slc17a6 (solute carrier family 17 (sodium-dependent inorganic phosphate cotransporter), member 6): involved in, IBA; ISO
- Slc17a8 (solute carrier family 17 (sodium-dependent inorganic phosphate cotransporter), member 8): involved in, IBA; IEA; ISO
- Slc18a3 (solute carrier family 18 (vesicular monoamine), member 3): involved in, EXP (occurs in cholinergic synapse; occurs in forebrain) PMID:4075114; IDA (occurs in cholinergic synapse; occurs in forebrain) PMID:4075114; ISO; IEA

Further genes annotated to more specific terms (3):
Th, Ddc, Slc18a1

Identifier: GO:0098700
Synonyms: neurotransmitter import into synaptic vesicle; neurotransmitter uptake into synaptic vesicle; synaptic vesicle neurotransmitter loading
Parent terms: is a neurotransmitter transport; is a establishment of localization in cell; part of synaptic vesicle cycle
Child terms with annotated genes: aminergic neurotransmitter loading into synaptic vesicle (4)
